# Hepatocytes

Organism: Homo sapiens
Source: PanglaoDB
Organ: Liver
Germ layer: Endoderm

Canonical markers (131):
- ACSS2 (acyl-CoA synthetase short chain family member 2)
- SDC2 (syndecan 2)
- VDR (vitamin D receptor)
- MSMO1 (methylsterol monooxygenase 1)
- CYP2C19 (cytochrome P450 family 2 subfamily C member 19)
- MCC (MCC regulator of Wnt signaling pathway)
- PON3 (paraoxonase 3)
- TM7SF2 (transmembrane 7 superfamily member 2)
- GRP (gastrin releasing peptide)
- AR (androgen receptor)
- AFP (alpha fetoprotein)
- HNF4A (hepatocyte nuclear factor 4 alpha)
- C1orf53 (chromosome 1 open reading frame 53)
- SLC2A2 (solute carrier family 2 member 2)
- GCK (glucokinase)
- ANG (angiogenin)
- CRP (C-reactive protein)
- FOXA3 (forkhead box A3)
- FOXA2 (forkhead box A2)
- ACADM (acyl-CoA dehydrogenase medium chain)
- WT1 (WT1 transcription factor)
- APOC3 (apolipoprotein C3)
- RHOB (ras homolog family member B)
- NNT (nicotinamide nucleotide transhydrogenase)
- GHR (growth hormone receptor)
- EPB41L4B (erythrocyte membrane protein band 4.1 like 4B)
- SLPI (secretory leukocyte peptidase inhibitor)
- WTAP (WT1 associated protein)
- ALB (albumin)
- MASP2 (MBL associated serine protease 2)
- BCHE (butyrylcholinesterase)
- APOA5 (apolipoprotein A5)
- OCIAD1 (OCIA domain containing 1)
- CYP3A7 (cytochrome P450 family 3 subfamily A member 7)
- AKR1C1 (aldo-keto reductase family 1 member C1)
- ABCD3 (ATP binding cassette subfamily D member 3)
- SLBP (stem-loop histone mRNA binding protein)
- TTC36 (tetratricopeptide repeat domain 36)
- FGFR4 (fibroblast growth factor receptor 4)
- FOXA1 (forkhead box A1)
- GLUL (glutamate-ammonia ligase)
- CYP2A7 (cytochrome P450 family 2 subfamily A member 7)
- KIF13B (kinesin family member 13B)
- SAA4 (serum amyloid A4, constitutive)
- CPS1 (carbamoyl-phosphate synthase 1)
- SCD (stearoyl-CoA desaturase)
- HMGCS1 (3-hydroxy-3-methylglutaryl-CoA synthase 1)
- ARG1 (arginase 1)
- TTR (transthyretin)
- FGL1 (fibrinogen like 1)
- CDH1 (cadherin 1)
- OTC (ornithine transcarbamylase)
- ASS1 (argininosuccinate synthase 1)
- SEC16B (SEC16 homolog B, endoplasmic reticulum export factor)
- HSD11B1 (hydroxysteroid 11-beta dehydrogenase 1)
- SAMD5 (sterile alpha motif domain containing 5)
- G0S2 (G0/G1 switch 2)
- SERPINH1 (serpin family H member 1)
- GPAT4 (glycerol-3-phosphate acyltransferase 4)
- APOM (apolipoprotein M)
- SAT2 (spermidine/spermine N1-acetyltransferase family member 2)
- RPP25L (ribonuclease P/MRP subunit p25 like)
- RND3 (Rho family GTPase 3)
- CYP2B6 (cytochrome P450 family 2 subfamily B member 6)
- CP (ceruloplasmin)
- UCP2 (uncoupling protein 2)
- GJB2 (gap junction protein beta 2)
- ALDH6A1 (aldehyde dehydrogenase 6 family member A1)
- CYP2A6 (cytochrome P450 family 2 subfamily A member 6)
- TAT (tyrosine aminotransferase)
- ACLY (ATP citrate lyase)
- ACAT2 (acetyl-CoA acetyltransferase 2)
- PCK1 (phosphoenolpyruvate carboxykinase 1)
- CTNNB1 (catenin beta 1)
- LIPC (lipase C, hepatic type)
- CYP1A1 (cytochrome P450 family 1 subfamily A member 1)
- SULT1A1 (sulfotransferase family 1A member 1)
- LRP5 (LDL receptor related protein 5)
- ZHX2 (zinc fingers and homeoboxes 2)
- BNIP3 (BCL2 interacting protein 3)
- APOB (apolipoprotein B)
- ORM1 (orosomucoid 1)
- HPR (haptoglobin-related protein)
- TM4SF4 (transmembrane 4 L six family member 4)
- AQP3 (aquaporin 3 (Gill blood group))
- PLIN1 (perilipin 1)
- CYP1A2 (cytochrome P450 family 1 subfamily A member 2)
- PROX1 (prospero homeobox 1)
- C4B (complement C4B (Chido/Rodgers blood group))
- TMEM97 (transmembrane protein 97)
- AQP9 (aquaporin 9)
- AMBP (alpha-1-microglobulin/bikunin precursor)
- RCAN1 (regulator of calcineurin 1)
- TP53INP2 (tumor protein p53 inducible nuclear protein 2)
- PHLDA1 (pleckstrin homology like domain family A member 1)
- GPC3 (glypican 3)
- TM4SF5 (transmembrane 4 L six family member 5)
- AHR (aryl hydrocarbon receptor)
- CYP2C9 (cytochrome P450 family 2 subfamily C member 9)
- NOS2 (nitric oxide synthase 2)
- ATIC (5-aminoimidazole-4-carboxamide ribonucleotide formyltransferase/IMP cyclohydrolase)
- ASL (argininosuccinate lyase)
- PAH (phenylalanine hydroxylase)
- CYP3A4 (cytochrome P450 family 3 subfamily A member 4)
- G6PC1 (glucose-6-phosphatase catalytic subunit 1)
- APOA2 (apolipoprotein A2)
- ATP7B (ATPase copper transporting beta)
- CYP7A1 (cytochrome P450 family 7 subfamily A member 1)
- ENTPD5 (ectonucleoside triphosphate diphosphohydrolase 5)
- SERPINA1 (serpin family A member 1)
- APOH (apolipoprotein H)
- MRPS18C (mitochondrial ribosomal protein S18C)
- GSTA2 (glutathione S-transferase alpha 2)
- GOLT1A (golgi transport 1A)
- APOA1 (apolipoprotein A1)
- GRB14 (growth factor receptor bound protein 14)
- LEPR (leptin receptor)
- HAMP (hepcidin antimicrobial peptide)
- HAL (histidine ammonia-lyase)
- TKFC (triokinase and FMN cyclase)
- SPTBN1 (spectrin beta, non-erythrocytic 1)
- SLC10A1 (solute carrier family 10 member 1)
- PRRG4 (proline rich and Gla domain 4)
- FST (follistatin)
- GC (GC vitamin D binding protein)
- ASGR1 (asialoglycoprotein receptor 1)
- CYP2E1 (cytochrome P450 family 2 subfamily E member 1)
- EID2 (EP300 interacting inhibitor of differentiation 2)
- UGT1A1 (UDP glucuronosyltransferase family 1 member A1)
- TFR2 (transferrin receptor 2)
- CYP2D6 (cytochrome P450 family 2 subfamily D member 6 (gene/pseudogene))

Other markers (18):
- FGB (fibrinogen beta chain)
- AZGP1 (alpha-2-glycoprotein 1, zinc-binding)
- SFRP5 (secreted frizzled related protein 5)
- FOSL1 (FOS like 1, AP-1 transcription factor subunit)
- CYP2C8 (cytochrome P450 family 2 subfamily C member 8)
- GLS2 (glutaminase 2)
- DEFB1 (defensin beta 1)
- NR1I3 (nuclear receptor subfamily 1 group I member 3)
- FGA (fibrinogen alpha chain)
- PLSCR1 (phospholipid scramblase 1)
- SERPINA6 (serpin family A member 6)
- EPPK1 (epiplakin 1)
- CEBPA (CCAAT enhancer binding protein alpha)
- ABCC3 (ATP binding cassette subfamily C member 3)
- FGG (fibrinogen gamma chain)
- HHEX (hematopoietically expressed homeobox)
- A1CF (APOBEC1 complementation factor)
- ANXA13 (annexin A13)
